Gene set: Oogenesis (GO:0048477)
Species: Homo sapiens
Database: Enrichr library GO Biological Process 2026
Set type: genes annotated to a Gene Ontology biological process
Resource: http://www.geneontology.org/

Genes (20):
- IHO1 (interactor of HORMAD1 1)
- PIWIL2 (piwi like RNA-mediated gene silencing 2)
- FMN2 (formin 2)
- HORMAD1 (HORMA domain containing 1)
- MEI4 (meiotic double-stranded break formation protein 4)
- REC114 (REC114 meiotic recombination protein)
- NANOS2 (nanos C2HC-type zinc finger 2)
- KAT8 (lysine acetyltransferase 8)
- NANOS1 (nanos C2HC-type zinc finger 1)
- MDK (midkine)
- PTN (pleiotrophin)
- TRIP13 (thyroid hormone receptor interactor 13)
- MARF1 (meiosis regulator and mRNA stability factor 1)
- NANOS3 (nanos C2HC-type zinc finger 3)
- MEIOSIN (meiosis initiator)
- RBM46 (RNA binding motif protein 46)
- LSM14B (LSM family member 14B)
- STRA8 (stimulated by retinoic acid 8)
- KMT2D (lysine methyltransferase 2D)
- METTL3 (methyltransferase 3, N6-adenosine-methyltransferase complex catalytic subunit)
